PWP2 (Homo sapiens): relations recorded in curated interaction databases

PWP2 interacts with ACE (IntAct) [PMID 24502978]; ACE2 (BioGRID) [PMID 36057605]; ACOT7 (IntAct) [PMID 24502978]; ACSBG1 (IntAct) [PMID 24502978]; AHSA1 (IntAct) [PMID 24502978]; ANLN (BioGRID) [PMID 31586073]; ANO4 (BioGRID) [PMID 33961781]; ANOS1 (BioGRID) [PMID 33961781]; ATAD2 (IntAct) [PMID 24502978]; B9D2 (IntAct/BioGRID) [PMID 26638075]; BAG6 (IntAct/BioGRID) [PMID 26496610]; BBS7 (IntAct/BioGRID) [PMID 28514442, 33961781]; BIRC3 (BioGRID) [PMID 30948266]; BRD3 (BioGRID) [PMID 30554943]; BRD4 (BioGRID) [PMID 30554943, 32416067]; BYSL (BioGRID) [PMID 26344197]; C9orf78 (BioGRID) [PMID 35241646]; CD247 (IntAct) [PMID 24502978]; CEP19 (IntAct/BioGRID) [PMID 26638075]; CFLAR (IntAct) [PMID 24502978]; CFTR (IntAct) [PMID 36012204]; CHCHD1 (BioGRID) [PMID 32877691]; CHD3 (BioGRID) [PMID 28977666]; CHD4 (BioGRID) [PMID 28977666]; CHMP4B (BioGRID) [PMID 31586073].
PWP2 interacts with CHMP4C (BioGRID) [PMID 31586073]; CIT (BioGRID) [PMID 31586073]; CNTRL (IntAct/BioGRID) [PMID 26638075]; CUL1 (IntAct/BioGRID) [PMID 21145461]; CUL3 (IntAct/BioGRID) [PMID 21145461, 25011449]; CUL7 (BioGRID) [PMID 24711643]; DCAF13 (BioGRID) [PMID 29499938]; DCAF7 (BioGRID) [PMID 30217970]; DCPS (BioGRID) [PMID 29478914]; DDRGK1 (BioGRID) [PMID 32807901]; DDX18 (BioGRID) [PMID 26344197]; DDX41 (IntAct) [PMID 25920683]; DHX9 (IntAct) [PMID 24502978]; DNAJB6 (BioGRID) [PMID 33957083]; DNAJC7 (IntAct/BioGRID) [PMID 28514442, 33961781]; DNAJC9 (BioGRID) [PMID 33957083]; DNASE1L3 (IntAct) [PMID 24502978]; DNHD1 (IntAct) [PMID 24502978]; DOT1L (BioGRID) [PMID 35850772]; DTNBP1 (BioGRID) [PMID 33961781]; ECT2 (BioGRID) [PMID 31586073]; EED (BioGRID) [PMID 24457600]; EEF1G (IntAct) [PMID 24502978]; EIF5A (IntAct) [PMID 24502978]; ENOSF1 (BioGRID) [PMID 33961781].
PWP2 interacts with ESR1 (IntAct/BioGRID) [PMID 31527615]; ESR2 (BioGRID) [PMID 29509190]; EWSR1 (IntAct) [PMID 24502978]; EXOSC4 (BioGRID) [PMID 33961781]; EXOSC5 (BioGRID) [PMID 33961781]; FBL (IntAct/BioGRID) [PMID 26186194, 28514442, 29568061, 33961781, 34079125]; FBXO32 (BioGRID) [PMID 33462405]; FGF3 (IntAct/BioGRID) [PMID 28514442, 33961781]; FGF8 (IntAct/BioGRID) [PMID 28514442, 33961781]; FGFBP1 (BioGRID) [PMID 33961781]; FOXA1 (BioGRID) [PMID 27926873]; FZR1 (BioGRID) [PMID 33306668]; GPATCH4 (IntAct/BioGRID) [PMID 28514442, 33961781]; GRSF1 (BioGRID) [PMID 32877691]; GYPA (BioGRID) [PMID 33961781]; GYPB (IntAct/BioGRID) [PMID 28514442, 33961781]; H1-2 (BioGRID) [PMID 33961781]; H2AB2 (BioGRID) [PMID 33961781]; H2AB3 (BioGRID) [PMID 33961781]; H2AZ2 (IntAct) [PMID 24502978]; H4C1 (IntAct) [PMID 24502978]; H4C11 (IntAct) [PMID 24502978]; H4C12 (IntAct) [PMID 24502978]; H4C13 (IntAct) [PMID 24502978]; H4C14 (IntAct) [PMID 24502978].
PWP2 interacts with H4C15 (IntAct) [PMID 24502978]; H4C16 (IntAct) [PMID 24502978]; H4C2 (IntAct) [PMID 24502978]; H4C3 (IntAct) [PMID 24502978]; H4C4 (IntAct) [PMID 24502978]; H4C5 (IntAct) [PMID 24502978]; H4C6 (IntAct) [PMID 24502978]; H4C8 (IntAct) [PMID 24502978]; H4C9 (IntAct) [PMID 24502978]; HDGF (IntAct/BioGRID) [PMID 21907836]; HECW2 (BioGRID) [PMID 24163370]; HNRNPA3 (IntAct) [PMID 24502978]; HNRNPCL2 (IntAct) [PMID 24502978]; HNRNPH1 (IntAct/BioGRID) [PMID 24502978, 26760575]; HNRNPU (IntAct) [PMID 24502978]; HSCB (IntAct/BioGRID) [PMID 28380382]; IFI16 (IntAct/BioGRID) [PMID 25665578, 25693804]; IMP3 (BioGRID) [PMID 26344197]; IPO13 (BioGRID) [PMID 22939629]; IQANK1 (IntAct) [PMID 24502978]; JUN (IntAct) [PMID 25609649]; KIF14 (BioGRID) [PMID 31586073]; KIF20A (BioGRID) [PMID 31586073]; KIF23 (BioGRID) [PMID 31586073]; KLHL20 (BioGRID) [PMID 33961781].
PWP2 interacts with LRPPRC (IntAct) [PMID 24502978]; MACROH2A1 (IntAct) [PMID 24502978]; MAGEB2 (BioGRID) [PMID 33961781]; MAPT (BioGRID) [PMID 30217970]; MECP2 (IntAct/BioGRID) [PMID 28514442, 33961781]; MEN1 (BioGRID) [PMID 35850772]; MMS19 (BioGRID) [PMID 22678362]; MPHOSPH10 (BioGRID) [PMID 26344197]; MPHOSPH6 (BioGRID) [PMID 33961781]; MTDH (BioGRID) [PMID 22199357]; MYC (BioGRID) [PMID 30415952, 36424410]; NAP1L1 (IntAct) [PMID 24502978]; NLGN1 (IntAct) [PMID 24502978]; NOLC1 (IntAct) [PMID 24502978]; NPM1 (IntAct) [PMID 24502978]; NR2C2 (BioGRID) [PMID 30463901]; NR3C1 (BioGRID) [PMID 31182584]; NSUN5P2 (IntAct) [PMID 24502978]; NUP205 (IntAct) [PMID 24502978]; OBSL1 (BioGRID) [PMID 24711643]; PACC1 (IntAct/BioGRID) [PMID 28514442, 33961781]; PDS5A (BioGRID) [PMID 31010829]; PLEKHA4 (BioGRID) [PMID 31091453]; POLR1E (BioGRID) [PMID 34079125]; POLR1G (BioGRID) [PMID 34079125].
PWP2 interacts with PRC1 (BioGRID) [PMID 31586073]; PRKDC (IntAct) [PMID 24502978]; RAB1A (IntAct) [PMID 24502978]; RALY (IntAct) [PMID 24502978]; RALYL (IntAct) [PMID 24502978]; RBM4 (IntAct/BioGRID) [PMID 28514442, 33961781]; RIC1 (IntAct) [PMID 24502978]; RNF169 (IntAct) [PMID 21252943]; RNF2 (BioGRID) [PMID 24457600]; RNF4 (BioGRID) [PMID 29180619]; ROR1 (IntAct/BioGRID) [PMID 35384245]; RPL13A (BioGRID) [PMID 33961781]; RPL15 (BioGRID) [PMID 33961781]; RPL36 (BioGRID) [PMID 33961781]; RPL4 (BioGRID) [PMID 33961781]; RPS24 (BioGRID) [PMID 34079125]; RPS27A (IntAct) [PMID 24502978]; RPS3 (BioGRID) [PMID 33961781]; RPS6 (IntAct/BioGRID) [PMID 29568061, 34079125]; RRP1B (IntAct) [PMID 20926688]; RRP9 (BioGRID) [PMID 22939629, 26344197]; SF3B3 (IntAct) [PMID 24502978]; SIRT6 (BioGRID) [PMID 34244565]; SIRT7 (BioGRID) [PMID 22586326]; SKOR1 (IntAct) [PMID 24502978].
PWP2 interacts with SLC25A5 (IntAct) [PMID 24502978]; SMC3 (BioGRID) [PMID 31010829]; SMURF1 (BioGRID) [PMID 34662580]; SPDYE4 (IntAct) [PMID 35016035]; STAG2 (BioGRID) [PMID 31010829]; STAU1 (BioGRID) [PMID 29395067, 30948266]; STIP1 (BioGRID) [PMID 33239621]; SURF6 (BioGRID) [PMID 33961781]; TARDBP (BioGRID) [PMID 20020773]; TBL3 (BioGRID) [PMID 26344197, 33961781]; TECTB (BioGRID) [PMID 33961781]; TGFA (BioGRID) [PMID 33961781]; TMF1 (IntAct) [PMID 24502978]; TOM1L1 (IntAct/BioGRID/HPRD) [PMID 16169070]; TP53 (BioGRID) [PMID 32807901]; TRIM67 (BioGRID) [PMID 36215168]; UFL1 (BioGRID) [PMID 32807901]; UNC45B (BioGRID) [PMID 33961781]; USP36 (IntAct/BioGRID) [PMID 19615732]; UTP18 (IntAct/BioGRID) [PMID 30021884, 33961781]; WAPL (BioGRID) [PMID 31010829]; WDR3 (BioGRID) [PMID 26344197, 33961781]; WDR36 (BioGRID) [PMID 22939629, 26344197, 33961781]; WDR75 (BioGRID) [PMID 33961781]; WWP2 (BioGRID) [PMID 31048545].
PWP2 interacts with XPO1 (BioGRID) [PMID 26673895]; ZBTB38 (BioGRID) [PMID 29490077]; ZC3H18 (BioGRID) [PMID 29298432]; ZNF467 (BioGRID) [PMID 33961781]; ZNF692 (IntAct/BioGRID) [PMID 28514442, 33961781]; ZNF71 (IntAct/BioGRID) [PMID 28514442, 33961781]; ZNF746 (BioGRID) [PMID 25315684].
PWP2 is in a complex with TBL3 (IntAct) [PMID 14681455, 34516797, 35441050]; UTP18 (IntAct) [PMID 14681455, 34516797, 35441050]; UTP6 (IntAct) [PMID 14681455, 34516797, 35441050]; WDR3 (IntAct) [PMID 14681455, 34516797, 35441050]; WDR36 (IntAct) [PMID 14681455, 34516797, 35441050].